Organism: Mus musculus
Source: Gene Ontology annotations
Aspect: biological process
Evidence codes: ISS sequence or structural similarity

Genes annotated directly (1):
- Stx1b (syntaxin 1B): involved in, ISS (occurs in dorsal root ganglion; occurs in neuron)

GO term: negative regulation of macropinocytosis
Any process that stops, prevents or reduces the frequency, rate or extent of macropinocytosis.
Identifier: GO:1905302
Synonyms: down regulation of macropinocytosis; down-regulation of macropinocytosis; downregulation of macropinocytosis
Parent terms: is a negative regulation of pinocytosis; is a regulation of macropinocytosis
Regulates: negatively regulates macropinocytosis
